Organism: Homo sapiens
Source: Harmonizome dataset HMDB Metabolites of Enzymes
Set type: metabolite
Association: protein-metabolite associations by manual literature curation
Measurement: association by literature curation

Genes (34):
LIPF, CPT1A, PNLIP, PNLIPRP1, LIPE, SLC27A1, DGAT2, MOGAT3, LIPC, PNPLA3, PNPLA4, MTTP, CETP, CPT1B, LPL, CPT2, APOE, PNLIPRP2, APOA5, APOB, DGAT1, APOA4, MGLL, MOGAT1, CES1,
CEL, PLB1, LIPA, MOGAT2, APOA1, P4HB, CD36, APOC3, LIPG

Gene list: TG(18:3(6Z,9Z,12Z)/22:1(13Z)/20:2n6)
Link: http://www.hmdb.ca/metabolites/HMDB53028
